Organism: Homo sapiens
Source: ChEA3, ARCHS4 co-expression library
Content: the 300 genes whose expression follows the factor's most closely across public RNA-seq samples

Co-expressed genes (300):
ZNF705B, ZNF705EP, OR6C5P, TNRC18P2, MBD3L2, ZNF705A, PRAMEF5, ANKRD30BP3, LEUTX, MBD3L5, OR51F3P, PRAMEF11, SSU72L5, CABS1, ZNF705D, DUXA, ZSCAN4, PRAMEF4, CCDC196, GARIN3, FOXR1, PRAMEF25, PRSS58, C1DP4, PRAMEF22,
ZSCAN5B, UBL4B, SPATA31D1, TULP3P1, GTF2IP20, ZNF735, GOLGA6C, H1-7, SPATA31A5, LRTM3, SSU72L4, KHDC1P1, KIF2B, SPATA31D5P, PRAMEF15, TBC1D28, SRRM5, POLR1HASP, SPATA31F1, SPATA31C2, REXO1L1P, ADAM32, CST13P, MBD3L3, SPATA31A1,
FBXO15, GOLGA8F, GTF2IP12, GOLGA6L6, SSU72L2, AKAP4, ADAM6, TPRX2, PRAMEF19, ACTL7B, NUP210P1, PRAMEF20, CCDC63, GOLGA6L22, B4GALNT2, PRAMEF6, TRIM42, TBC1D3G, GARIN1B, CCDC54, PRAMEF9, PRELID3BP4, C1DP2, SPANXN5, THAP12P4,
GSG1, TSSK1B, SPATA31C1, GADL1, TBC1D3F, DUSP21, EVX2, OR2H1, TPPP2, LRRC37A6P, OR4G1P, TXNDC2, GOLGA6A, ODF1, SPATA31D3, TMEM182, OR7E104P, AKR1B15, PRAMEF18, GARIN4, TBC1D3B, CFAP69, TRAPPC3L, PPP1R2C, SPATA3,
HNRNPCL3, GOLGA6L10, TPRX1, DUXB, GOLGA6L7, HTN1, FSCB, SPATA31A3, PRAMEF26, LRRC52, CCDC125, CCDC169, SLC25A6P6, GARIN6, SPZ1, WTIP, SHISA9, GOLGA6D, RNASE11, GJA1P1, MYLK3, TMEM212, TBC1D3P2, LELP1, CCDC180,
PRAMEF14, HOMER2P2, SNAI1P1, ACOT11, POTEC, UBTFL5, PRM3, WDPCP, SSU72L6, TBC1D3P1, SRD5A1, INO80C, CYSLTR1, DNAJB8, TMCO5B, PAGE3, RNF151, GOLGA6B, ZNF679, UBTFL3, FGF13, GOLGA6L3P, ASB3, NSUN4, PRAMEF33,
UBQLN3, GOLGA6L2, OR11K1P, FAM186A, OR5AS1, PRAMEF17, CTAGE1, SPATA31F2P, MTATP6P4, CCDC122, HNRNPCL4, CDIPTOSP, ACTRT1, PRAMEF10, CALR3, ROCK1P1, HMGB4, RFPL4A, VN1R32P, RFPL4AL1, OR12D1, CYP46A1, TEX9, DPY19L2P2, TNP1,
ANKRD60, FBXO39, CST8, BPIFA3, RCC2P1, GOLGA8G, TSSK2, SSU72L3, FRK, MBD3L4, PRAMEF2, KIAA1328, ZNF670-ZNF695, FAM228B, PRM2, ADAMTSL3, CATSPERZ, TPH2, KLF17, NPIPB4, GARIN5B, GOLGA8T, TTC34, IGKV2-19, PRAMEF36P,
PDSS1P2, ACSBG2, FOXD4L5, GIGYF2, APOL4, ACTC1, INTU, TMEM191C, SPATA32, CHRNA1, KHDC1L, GOLGA6L5P, RPS4XP5, CFAP144P1, OR7E156P, SULT1B1, PRAMEF12, SZT2, DPRX, ZNF471, FAM187B, RHBDF1P1, LRRIQ4, SMCP, UBQLNL,
MROH5, PRAMEF8, FSIP2, ATP9B, PRM1, TRIM43B, FAM238B, ERVW-1, RNASEH1P2, GXYLT1P4, SPPL2C, MYORG, LDHAL6CP, NXPE2, KCNV1, GTSF1L, CPAP, TRIM51FP, PRAMEF28P, BRDT, PRAMEF13, PCDHA4, ACTRT2, TCAF2, TMEM191A,
MIPOL1, CLN5, NPIPB6, RASEF, SPATA31A6, TRMT5, MED9, SLC66A2P1, CCNA1, EFCAB6, PRAMEF1, PRR30, USP6, IL17B, HOMER2P1, RGPD3, ZSCAN30, PRSS37, CABYR, CCER1, CCDC144A, CAPS2, PPIAL4G, KIAA2012, RAB6C-AS1,
TP53TG3, RPAP2, TEX35, ZIM3, MROH7, PRAMEF30P, ANKRD20A8P, ZCCHC13, TBC1D26, HNRNPCL1, FAM90A24, GARIN2, ASTN2, TRIM51BP, PGK2, ATP10B, KDM4E, TCP11, NXNL2, ODF2L, TIGD1, IGFL4, IQCF3, DRICH1, MS4A14

Transcription factor: ZNF705G (zinc finger protein 705G)
